Organism: Mus musculus
Source: Alliance of Genome Resources disease annotations
Evidence codes: IEA electronic annotation

Associated genes (5):
- Gstp1 (glutathione S-transferase, pi 1): marker via orthology, IEA based on GSTP1 (Hsa)
- Gstp2 (glutathione S-transferase, pi 2): marker via orthology, IEA based on GSTP1 (Hsa)
- Gstp3 (glutathione S-transferase pi 3): marker via orthology, IEA based on GSTP1 (Hsa)
- Mmp3 (matrix metallopeptidase 3): marker via orthology, IEA based on MMP3 (Hsa)
- Mmp9 (matrix metallopeptidase 9): marker via orthology, IEA based on MMP9 (Hsa)

Disease: conjunctivochalasis
A conjunctival disease characterized by the presence of excess folds of the conjunctiva located between the globe of the eye and the eye-lid margin.
Identifier: DOID:4250
Parent terms: is a conjunctival disease
